# Fuhrmann syndrome

Organism: Caenorhabditis elegans
Source: Alliance of Genome Resources disease annotations
Evidence codes: IEA electronic annotation

A bone development disease that is characterized by bowing of the femora, aplasia or hypoplasia of the fibulae and poly-, oligo-, and syndactyly that has material basis in autosomal recessive inheritance of homozygous mutation in the Wnt family member 7A (WNT7A) gene on chromosome 3p25.

Associated genes (1):
- cwn-1 (Protein Wnt-1): implicated via orthology, IEA based on WNT7A (Hsa), Wnt7a (Mmu)

Identifier: DOID:0090067
Synonyms: FIBULAR APLASIA OR HYPOPLASIA, FEMORAL BOWING AND POLY-, SYN-, AND OLIGODACTYLY
Parent terms: is a autosomal recessive disease; is a bone development disease; is a syndrome; is a Congenital Foot Deformities; is a Congenital Hand Deformities
